Organism: Homo sapiens
Source: miEAA, GO Annotations indirect mature

microRNAs (25):
- hsa-let-7a-5p
- hsa-let-7b-5p
- hsa-let-7f-5p
- hsa-miR-101-3p
- hsa-miR-125a-3p
- hsa-miR-125a-5p
- hsa-miR-125b-5p
- hsa-miR-127-3p
- hsa-miR-129-5p
- hsa-miR-140-5p
- hsa-miR-222-3p
- hsa-miR-223-3p
- hsa-miR-30a-5p
- hsa-miR-30b-5p
- hsa-miR-30c-5p
- hsa-miR-30d-5p
- hsa-miR-30e-5p
- hsa-miR-3157-3p
- hsa-miR-320c
- hsa-miR-374a-5p
- hsa-miR-6886-3p
- hsa-miR-874-3p
- hsa-miR-877-3p
- hsa-miR-9-5p
- hsa-miR-938

microRNA set: regulation of extrathymic T cell differentiation (GO:0033082)
